Disease: cerebrocostomandibular syndrome
Species: Rattus norvegicus
Database: Rat Genome Database disease ontology annotations
Description: A syndrome characterized by severe micrognathia, posterior rib and palate defects, and often intellectual disability that has material basis in heterozygous mutation in SNRPB on 20p13.
Identifier: DOID:0111248
Synonyms: CCMS; CCM syndrome; cerebrocostomandibular-like syndrome; cerebro-costo-mandibular syndrome; rib gap defects with micrognathia; SNRPB-RELATED CONDITION
Parent terms: is a autosomal dominant disease; is a intellectual disability; is a syndrome; is a Micrognathism
Evidence codes: ISO sequence orthology; ISS sequence or structural similarity

Genes annotated directly (2):
- Manf (mesencephalic astrocyte-derived neurotrophic factor): ISO from ClinVar PMID:25741868
- Snrpb (small nuclear ribonucleoprotein polypeptides B and B1): ISO from CTD; ISO from OMIM; ISO from ClinVar PMID:25047197; 2 more
